Organism: Mus musculus
Source: Mouse Genome Informatics, Mammalian Phenotype annotations of single-gene genotypes

Genes whose perturbation gives this phenotype (9):
- Dync1h1 (dynein cytoplasmic 1 heavy chain 1): Dync1h1<Swl>/Dync1h1<+>
- Cntnap1 (contactin associated protein-like 1): Cntnap1<shm>/Cntnap1<shm> PMID:6036114; Cntnap1<shm-3J>/Cntnap1<shm-3J>; Cntnap1<shm-4J>/Cntnap1<shm-4J>
- Lmx1a (LIM homeobox transcription factor 1 alpha): Lmx1a<dr-sst>/Lmx1a<dr-sst>
- Thpr: Thpr/Thpr<+>
- Hgs (HGF-regulated tyrosine kinase substrate): Hgs<tn>/Hgs<tn> PMID:6024256
- Grid2 (glutamate receptor, ionotropic, delta 2): Grid2<ho-cpr>/Grid2<ho-cpr>
- Dscam (DS cell adhesion molecule): Dscam<2J>/Dscam<2J> PMID:20715164
- Zfp521 (zinc finger protein 521): Zfp521<tm1Nohk>/Zfp521<tm1Nohk> PMID:24676388
- Enpp1 (ectonucleotide pyrophosphatase/phosphodiesterase 1): Enpp1<asj>/Enpp1<asj>

Phenotype: abnormal resting posture
atypical intentionally or habitually assumed position of the limbs compared to normal carriage when the body is inactive
Identifier: MP:0009393
Parent terms: is a abnormal posture
